Organism: Homo sapiens
Source: ChEA3 tissue library, pancreas
Content: genes co-expressed with the factor in samples of this tissue

Co-expressed genes (300):
ATRNL1, MAGI2, RIMS2, ARHGEF9, UNC80, NRXN1, DZIP3, RP11-586D19.1, PPM1K, OPRD1, ZNF493, SCIN, SERTAD4BP, CLASP2, MCF2L2, ZNF429, RALGAPA1, FAM47E, ICA1L, ZNF483, MTUS2, ST8SIA5, DGKB, ZNF844, TNR,
TTC39B, CCDC30, SVOP, SGSM1, XKR4, ABCC9, ASB4, TCTN1, IRAK1BP1, AP3B2, AACS, MLYCD, KATNAL1, HYDIN, KCNB2, NEXMIF, CCSER1, ABCA5, CTD-2554C21.2, AKAP6, ACADSB, DPY19L2P2, NALCN, LRRC74B, ZNF585A,
UNC79, SAR1B, TMEM232, GARRE1, RP11-308D16.2, NWD1, SNX29, TMEM192, TRMT9B, ABAT, FRRS1L, RP11-646I6.3, ZNF426, GSTO2, SSBP2, FYB2, MCTP2, PALS2, FGGY, PEG3, MGAT4C, MYO3A, KIF6, GRM4, ZNF675,
SGK3, SLC8A1, NOL4, CLN8, PCDH17, GRIA2, SRD5A1, LRRC36, CLN5, CACNA1D, FOXP2, MED9, NEGR1, SBF1P1, AGBL4, ALG11, PDE4DIP, HLA-DQA1, UGGT2, TRPM3, SSTR2, KSR2, LPO, GRIA4, ZNF568,
AGBL1, NEDD4, LINC02898, ZNF19, NBEA, TXNDC15, GLIPR1L2, DCDC1, MYO15A, STK33, ZNF667, CACNA1B, ZNF470, CNGB1, VWDE, CNKSR3, RGPD8, NPAP1, TOGARAM2, CTCFL, LRP2BP, PPP1R9A, PDE12, ADGRV1, CRYBB2P1,
KIAA1614, GALNT8, USP17L7, POTEI, KANSL1L, RBFOX3, DNM1P51, CCDC27, MAPK10, CSPG4P12, RP11-124L9.2, ZNF562, ADH4, GOSR1, CFAP92, ANKS1B, ZNF506, ACACB, AQP7, TRIM2, RP11-10O17.1, TCAF2, PUS7L, DNAL1, ZNF280D,
FAM135B, RASGEF1B, KLHL33, TOGARAM1, DYNC1I1, TOR1AIP2, PCDHGA6, TTC7B, ILDR2, SLC1A6, MYO5BP3, C10orf71, WHAMMP2, SPATA31A7, HMGCLL1, SPATA31C1, DRC8, GFOD2, NAPG, DDX25, CHRNB4, PAK3, RP5-1063M23.3, STXBP5L, EML6,
HTRA4, REDIC1, CC2D2A, SYNPO2L, DLG2, DNAH6, EFHC1, FAM182B, PCARE, PCBP3, ALOX12P2, AC008132.13, MTRFR, CYB5R4, CARMIL3, KIR3DX1, WDR7, SCRN3, GSTM2, CFAP54, SPTB, KCNB1, ANO5, TEX9, GOLGA8R,
PLA2G4C, C12orf60, BEST3, GPR158, ACSM2A, CDKL5, LECT2, RUFY3, WDR17, SOX6, DUSP19, FLVCR1, NPHP1, KIAA2012, RNF180, EFCAB12, HNRNPA1P54, RP11-74M13.4, PPP5D1P, CFAP65, GRM6, TMOD2, LINC00680, SLC33A1, EGFEM1P,
WDPCP, CYSLTR1, FTO, LRRTM4, NIM1K, RGS22, C5orf63, OLA1P3, RPH3AL, YIPF6, PRDM7, FPGT-TNNI3K, EPS15P1, RNFT2, PLEKHD1, MAP3K15, ZC3H11D, RP11-452D2.2, SLC2A5, KCTD19, SLCO5A1, PPIP5K2, RPS6KL1, KCNV1, CCL16,
ZNF557, CFAP69, KCNA2, FAM27E3, GPR26, ZNF638, INO80C, PXMP4, RP5-1000K24.2, RP11-153I24.5, FBLN7, C12orf76, DDHD1, SAG, SIAH1, RAB3IP, CAPS2, OTOA, UGT8, RP11-12A20.7, ARL17A, SYP, AIRE, RGR, GLB1L3,
DNAAF4, SPEF2, RP11-307A17.2, ZNF141, FER1L5, ZNF527, PCDHA4, SLC47A2, CYP4F8, C4orf50, CECR7, COL28A1, ZNF549, EYS, SIGLEC8, ASB3, POLR1HASP, ANKLE1, PDE6A, ARL10, SERPINA10, B4GALNT2, APOL4, RDH16, TIGD1

Transcription factor: MYT1L (myelin transcription factor 1 like)
